ABarapappp
Caenorhabditis elegans, WormBase anatomy annotations

embryonic cell

Identifier: WBbt:0006480
Parent terms: is a embryonic cell

Genes expressed here (7):
- egl-18 (Putative transcription factor egl-18): WBPaper00004833
- elt-6 (Transcription factor elt-6): WBPaper00004833
- hcp-3 (Histone H3-like centromeric protein hcp-3): uncertain, WBPaper00005281
- lin-26 (Transcription factor lin-26): WBPaper00040986
- myrf-2 (Myelin regulatory factor homolog 2, N-terminal): WBPaper00040986
- nhr-2 (Nuclear hormone receptor family member nhr-2): uncertain, WBPaper00002779
- pha-4 (Defective pharyngeal development protein 4): WBPaper00031983
